RNU1-1 (Homo sapiens): relations recorded in curated interaction databases

RNU1-1 interacts with ATF1 (BioGRID) [PMID 29884807]; DDX20 (BioGRID) [PMID 23221635]; EWSR1 (BioGRID) [PMID 29884807]; FUS (BioGRID) [PMID 29884807]; GEMIN2 (BioGRID) [PMID 23221635]; GEMIN4 (BioGRID) [PMID 23221635]; GEMIN5 (BioGRID) [PMID 23221635]; GEMIN6 (BioGRID) [PMID 23221635]; GEMIN7 (BioGRID) [PMID 23221635]; GEMIN8 (BioGRID) [PMID 23221635]; MATR3 (BioGRID) [PMID 29884807]; PRPF39 (BioGRID) [PMID 29051543]; RPL41 (IntAct) [PMID 27184079]; SMN1 (BioGRID) [PMID 23221635]; SMN2 (BioGRID) [PMID 23221635]; SND1 (BioGRID) [PMID 17632523]; SNORA10 (IntAct) [PMID 27184079]; SNORA44 (IntAct) [PMID 27184079]; SNORA73B (IntAct) [PMID 27184079]; SNORA74B (IntAct) [PMID 27184079]; SNORD13 (IntAct) [PMID 27184079]; SNORD21 (IntAct) [PMID 27184079]; SNORD3A (IntAct) [PMID 27184079]; SNORD55 (IntAct) [PMID 27184079]; SNORD94 (IntAct) [PMID 27184079].
RNU1-1 interacts with SNRNP70 (BioGRID) [PMID 31805275]; SNRPC (BioGRID) [PMID 29884807]; STRAP (BioGRID) [PMID 23221635]; TAF15 (BioGRID) [PMID 29884807]; TERC (IntAct) [PMID 27184079]; TRIM25 (BioGRID) [PMID 29117863].